NADPH-hemoprotein reductase activity
Caenorhabditis elegans, Gene Ontology annotations

Catalysis of the reaction: NADPH + H+ + n oxidized hemoprotein = NADP+ + n reduced hemoprotein.

Identifier: GO:0003958
Synonyms: NADPH-ferrihemoprotein reductase activity; NADPH:cytochrome c reductase activity; NADPH:cytochrome P450 reductase activity
Parent terms: is a oxidoreductase activity, acting on NAD(P)H, heme protein as acceptor
Aspect: molecular function
Evidence codes: IBA biological aspect of ancestor; IEA electronic annotation

Genes annotated directly (1):
- emb-8 (NADPH--cytochrome P450 reductase): enables, IEA; IBA
